VCP-NSFL1C complex
Homo sapiens, Gene Ontology annotations

A protein complex between the ATPase VCP (p97) and its cofactor p47 (NSFL1C). In human, the protein complex consists of one homotrimer of NSFL1C/p47 per homohexamer of VCP/p97.

Identifier: GO:1990730
Synonyms: p97-p47 complex
Parent terms: is a protein-containing complex; part of cytoplasm
Aspect: cellular component
Evidence codes: IBA biological aspect of ancestor; IEA electronic annotation; IPI physical interaction; ISS sequence or structural similarity

Genes annotated directly (2):
- NSFL1C (NSFL1 cofactor): part of, IPI PMID:21645854; ISS; IBA; IEA
- VCP (valosin containing protein): part of, IPI PMID:21645854; ISS; IEA
